DisGeNET Gene-Phenotype Associations
Organism: Homo sapiens
Source: Harmonizome
Gene-phenotype associations sourced from curated repositories, GWAS catalogues, animal models and the scientific literature

ATP1A1, MECP2, NAA15, TRAF7 (Biting Self)
CD38, ROM1 (Pelvic Obliquity)
ATP1B2 (Dihydrotestosterone Assay)
CD79A, CD79B (Agammaglobulinemia; A B cell deficiency that is caused by a reduction in all types of gamma globulins. (Human Disease Ontology, DOID_2583))
SLC2A1 (Paroxysmal Lethargy; Repeated episodes of sudden-onset and transient lethargy. (Human Phenotype Ontology, HP_0011973))
TP63 (Vaginal Dryness)
RYR2 (Caffeine Dependence)
BBS9, CEP350, COL6A5, FNDC3A, MAP3K5, SLC19A1 (Atopy)
CYP27A1, LDLR (Hypercholesterolemia Result)
EFL1 (Gastric Irritation)
ZKSCAN5 (Dehydroepiandrosterone Assay)
PON1 (Paraoxonase Activity; disease cluster belonging to disease group normalvariation (Genetic Association Database))
CANT1 (Radioulnar Dislocation)
NT5E, RAG1, RAG2 (Purulent Rhinitis)
APOE, SPRY2 (Mesangial Proliferation)
APOE, CFHR1, CFHR3, HMCN1 (Macular Drusen)
SERPINF2, TOX (Purulent Discharge)
PAH (Atypical Hyperphenylalaninemia)
FAM111A, MED12, PAK1, PTEN (Postnatal Macrocephaly; The postnatal development of an abnormally large skull (macrocephaly). (Human Phenotype Ontology, HP_0005490))
NIPBL (Bilateral Clinodactyly)
HLA-DQA1, HLA-DQA2, HLA-DRB1, MAP1B (Low Iq)
B3GAT3, CHST3, FLNB (Spatulate Thumbs; Spoon-shaped, broad thumbs. (Human Phenotype Ontology, HP_0001222))
FLNA, SHOX (Rudimentary Fibula; Absent or nearly absent fibula. (Does not include aplastic) (Human Phenotype Ontology, HP_0006381))
COL1A1, COL5A1, COL5A2 (Genital Hernia)
ACTA2 (Hypotonia)
EPM2A, KIF1C, NHLRC1 (Erratic Myoclonus)
FGFR2 (Exophthalmos, Bilateral)
BLVRA (Green Urine)
KMT2A (Fast-Growing Nails)
FLNB (C2-C3 Subluxation; A partial dislocation of the intervertebral joint between the second and third cervical vertebrae. (Human Phenotype Ontology, HP_0008456))
